# hsa-miR-591

Organism: Homo sapiens
Source: DIANA-TarBase v9

Targets supported by HITS-CLIP (188):
ACLY, ADAMTSL1, ADD3, ADIPOR1, ADIPOR2, ADNP, ALCAM, ANKRD40, ANO10, ARFIP2, ARID5B, ARL6IP5, ARNT2, ARRDC3, ASIC1, ATG9A, ATIC, ATP2A2, ATP2B1, ATRN, BACE1, BAG4, BICD2, BLOC1S5-TXNDC5, BRD4,
CAND1, CAPN5, CAPZA1, CBLB, CBX5, CCDC90B, CCR9, CCT8, CD9, CELF2, CFH, CLCN7, CLPTM1, COG5, COL5A2, COPRS, CPSF6, CSRNP2, CUL2, DCP1B, DCPH1, DDX46, DMD, DNM2, DOP1A,
DUSP18, DUSP5, DYNC1H1, EHD3, EIF5, ENSG00000255835, ENSG00000256206, ENSG00000268083, ENSG00000285130, ENSG00000286001, ENSG00000289697, EP300, EPHA4, ESD, EWSR1, FHIP1B, FKBP1A, FMR1, FOXP2, GABRB1, GPATCH11, GPR180, GRIA4, GRK2, HDLBP,
HEG1, HGSNAT, HIF1A, HNRNPA2B1, HNRNPL, HRAS, HSPA1B, HTT, HYCC2, ILDR2, IPO5, IRS2, KCNH3, KCNIP1, KCNMA1, KCNQ5, KDM4B, KDM5A, KLF3, KLHL13, KLHL15, KMT2C, LARS1, LPP, LSM14B,
LYPLA1, MAP1LC3B, MAP6, MAS1, MBTPS1, MFGE8, MFSD8, MTX3, MYH10, NCAM1, NCOR2, NDRG1, NF1, NHS, NUDT4, PCM1, PDCD6, PFKP, PHLPP1, PIGO, PLEKHB2, PLEKHG1, PMPCA, POLR2B, PPM1A,
PPP2R1A, PPP3CC, PRKACA, PSMA1, PTK2B, PYCR2, QKI, RAB2A, RABEP1, RABGAP1, RAF1, RBBP7, RBMXL1, RGS17, RNF214, RO60, RRAGD, RYR2, SCYL2, SERINC1, SETD2, SF3A3, SF3B1, SLC25A4, SLC4A10,
SLC4A7, SMARCA5, SMCR8, SORL1, SOX6, SPIN1, SPRTN, SRD5A1, SRSF11, SRSF8, STAB1, STIM1, SUN2, SYNE1, TAGLN3, TAOK1, TENM2, THBS1, THOC2, TMEM87A, TOP3A, TRAPPC12, TRIO, TUBD1, TXNDC5,
UBR3, UNC79, USP31, USP9X, VAMP7, WASHC5, WASL, WDR18, WDR26, ZBTB20, ZC3H14, ZDBF2, ZNF462

Targets supported by Luciferase Reporter Assay (1):
ZEB1
